Organism: Mus musculus
Source: miEAA, GO Annotations indirect mature

microRNAs (2):
mmu-miR-15a-5p, mmu-let-7b-5p

microRNA set: intracellular chemical homeostasis (GO:0055082)
